# LRL_318, allen brain

Organism: Homo sapiens
Source: Human Reference Atlas ASCT+B tables
Organ: allen brain
References: Siletti, Kimberly et al. 2022. "Transcriptomic diversity of cell types across the adult human brain." bioRxiv. https://doi.org/10.1101/2022.10.12.511898; https://doi.org/10.1101/2022.10.12.511898

Gene markers (3):
- RP11-46H14.1
- CTXN3 (cortexin 3)
- LINC00836 (long independently transcribed non-coding RNA 836)

Located in: pons
